Gene list: PMC3766006-1756-8722-6-62.pdf-4-CHEK2 CHEK2
Species: Homo sapiens
Database: Enrichr library Rummagene kinases
Study: PMC3766006
Set type: gene sets mined from supplementary tables of open-access papers
Resource: https://rummagene.com/

Genes (18):
CLU CNR1 COL18A1 CP CR2 CSF3 CTLA4 CXCL10 CXCR3 CXCR4 CYP17A1 CYP3A43 CYP3A5 DUT E2F1 E2F3 EDN1 ERBB2
